# positive regulation of DNA repair

Organism: Drosophila melanogaster
Source: Gene Ontology annotations
Aspect: biological process
Evidence codes: IBA biological aspect of ancestor; IMP mutant phenotype

Any process that activates or increases the frequency, rate or extent of DNA repair.

Genes annotated directly (4):
- eya (eyes absent): involved in, IBA
- Gcna (Germ cell nuclear acidic peptidase): involved in, IMP PMID:31839537
- aurA (aurora A): involved in, IMP PMID:30612150
- PCNA (Proliferating cell nuclear antigen): involved in, IMP PMID:10747065

Complexes and other annotated entities (1):
- PCNA homotrimer: involved in, IMP PMID:10747065

Further genes annotated to more specific terms (4):
Usp5, Yod1, puf, Skp2

Identifier: GO:0045739
Synonyms: up regulation of DNA repair; up-regulation of DNA repair; upregulation of DNA repair
Parent terms: is a regulation of DNA repair; is a positive regulation of response to stimulus; is a positive regulation of DNA metabolic process
Regulates: positively regulates DNA repair
Child terms with annotated genes: positive regulation of double-strand break repair (4)
